# high-affinity sulfate:proton symporter activity

Organism: Pseudomonas aeruginosa PAO1
Source: Gene Ontology annotations
Aspect: molecular function
Evidence codes: IBA biological aspect of ancestor

Enables the transfer of a solute or solutes from one side of a membrane to the other according to the reaction: sulfate(out) + H+(out) = sulfate(in) + H+(in). In high-affinity transport the transporter is able to bind the solute even if it is only present at very low concentrations.

Genes annotated directly (1):
- PA0846 (sulfate transporter CysZ): enables, IBA

Identifier: GO:0009675
Synonyms: high affinity sulfate:hydrogen symporter activity; high affinity sulfate:proton symporter activity; high affinity sulphate:hydrogen symporter activity
Parent terms: is a sulfate:proton symporter activity
